regulation of ferroptosis
Candida albicans SC5314, Gene Ontology annotations

Any process that modulates the frequency, rate or extent of ferroptosis.

Identifier: GO:0110075
Parent terms: is a regulation of programmed cell death
Regulates: regulates ferroptosis
Child terms with annotated genes: negative regulation of ferroptosis (4)
Aspect: biological process
Evidence codes: IMP mutant phenotype

Genes annotated directly (1):
- PPZ1 (salt homeostasis regulator): acts upstream of or within, IMP PMID:39709149

Further genes annotated to more specific terms (4):
AIF1, CAALFM_C208100WA, CAALFM_C403190WA, CPD2
